Transcription factor: Ikzf1 (IKAROS family zinc finger 1)
Species: Mus musculus
Database: DoRothEA
Confidence scale: A (highest, curated) to E (lowest, predicted from motifs or co-expression)

Confidence C, positive mode of regulation (40):
Arhgap18, Arid1a, Atp8b4, Cdyl, Chst11, Cyrib, Dock11, Elf4, Erc1, Fyb1, Grap2, Il10ra, Iqgap2, Itpr1, Kcnab2, Kdm2b, Lyn, Mad1l1, Nabp1, Nek6, Osbpl3, Pik3ap1, Pip4k2a, Plb1, Prex1,
Prkcb, Ptk2b, Ptprj, Samsn1, Smap2, Smox, St6gal1, Stk10, Susd1, Tet3, Tnfaip8, Trib3, Wnt5b, Zeb2, Zfyve28
